Organism: Homo sapiens
Source: ChEA3, GTEx co-expression library
Content: the 300 genes whose expression follows the factor's most closely across GTEx samples

Co-expressed genes (300):
ARL6 ZMYM4 DZIP1 SPIN1 APPBP2 ATF2 ZNF610 RPGRIP1L IFT38 NF1 AKAP11 ZFP28 PJA1 ZFP82 MAP9 LZTFL1 PNMA1 CPLANE1 USP51 FBXL2 BBS7 KHDC1 ZNF709 SEMA4F MATR3
BOLA3-DT FAM216A ZNF214 KIF3B NUDT21 BBS1 ZNF607 RGS17 TTLL1 ZNF329 HACE1 AP2B1 ZFP90 ZNF454 ZFP30 IFT46 PSIP1 SMARCA2 EXTL2 KPNA5 ZC3H12B BTBD8 CDK20 TRIM37 GNPDA2
NT5C3B GNB5 USP33 WASF1 IRAK1BP1 RCN2 PRICKLE3 ZNF177 LRRC34 DYNC2LI1 TSPYL3 IPO9 CFAP36 ZNF415 TBCK METTL6 FZD3 ZNF569 DNAJC18 CDK14 PMF1 BRD3OS NR2F1-AS1 CYP51A1-AS1 DNAL1
ZNF582-DT TOGARAM1 CDKL2 STX4 FAM218A EHMT2 SCAI CNRIP1 ARAF SLC35B4 CEP290 FAM135B CBX1 MICU3 MAPKAPK2 NUDT11 GPRASP3 ZNF583 MTA3 DYNLT2B RASA1 ZNF672 MIMT1 CNNM1 CAMSAP2
LINC02449 SLC38A6 WDR48 NRSN2 FAM161B HLTF ERICH3 MAP2K3 ZNF470 NOL4 DPP9 FLAD1 SUPT3H HDGFL3 LCA5 ZFP2 DYNC2H1 ZNF790-AS1 THOC6 ZNF626 CIBAR1 GPRASP2 DZANK1 ABI2 NAV3
AMZ2P1 PNMA8A MBLAC2 C2CD5 ZNF461 DIAPH1 CALM2 FAM161A FRS3 RAD51D ZBTB7B CCDC148 ESRRA FAM66C MORF4L1 MEGF8 NDRG3 DROSHA SNAPC3 CEP15 MLX DOC2A ZSCAN12 YWHAQ GNG5
ZNF334 CDC42BPA GTF2F1 VPS41 DNM1L GNL1 TCEA2 TOM1 ZNF793 CALM3 SCN8A BEX3 RNPEPL1 MOK LNP1 CAND1 ZFP37 PIM3 RXRA ZNF568 GUCD1 EXD2 BLTP1 ZIM2-AS1 EID2B
ARHGAP33 ZNF596 C6orf47 GRIK5 FRRS1L SYNGR2 CSMD1 SOX12 PCDHA3 NME5 PJA2 TBC1D5 ZNF471 CEP126 CHMP6 UPF3A RWDD2A ZNF528 WDR17 KIF3A RGS7 GPRASP1 DNM2 GVQW3 TCEAL8
TIMM17B SRSF12 ICA1L MAGEE1 GDPD1 AP3M2 ZDHHC17 ATP9A ZNF585B ZSCAN23 ZNF781 HDGF ZNF286A ZNF667-AS1 NDFIP1 COG6 NUDT22 NUDT10 MAGEH1 TRIM17 NRCAM DDHD2 GPALPP1 ATXN10 KDM7A
SLC41A3 TRMT2B DOCK7 GSPT2 FAM184A ZBTB41 RNFT2 NLGN1 RNF215 NAPRT KIAA1549L EEF1AKMT2 GOLM2 CLIP3 NBEA PDE1A CHCHD6 RHBDF2 RPS6KB2 UBALD2 SMARCC2 RCOR2 LMLN GALNT11 ZNF599
NMNAT2 SLC35G2 RABL2A PMS1 ARL3 UBTD2 ZC2HC1A ULK2 CLTC ZSCAN26 SPTAN1 IFT80 DZIP3 LINC02693 KCNIP4 YLPM1 MTMR14 ATL1 TTC3 ZNF285 ZNF236 SLITRK5 PCYT1A ITFG1 PPP4R4
HECA TSPYL4 ABCB9 KRT222 GLRB DLGAP1 LYPLA2 SCAMP1 PRRT1 SYT16 RAB1B ZFHX2 DPY19L2P4 PREPL CSRNP2 TMEM240 PPP5D1P CNKSR2 AP2M1 ZBED8 TNPO2 GOPC MAGEE2 EIF4EBP3 SGCE

Transcription factor: ZNF391 (zinc finger protein 391)
